# melanin-concentrating hormone receptor activity

Organism: Sus scrofa
Source: Gene Ontology annotations
Aspect: molecular function
Evidence codes: IEA electronic annotation

Combining with the cyclic peptide hormone melanin-concentrating hormone to initiate a change in cell activity.

Genes annotated directly (2):
- MCHR1 (melanin concentrating hormone receptor 1): enables, IEA
- MCHR2 (melanin concentrating hormone receptor 2): enables, IEA

Identifier: GO:0030273
Synonyms: MCH receptor
Parent terms: is a G protein-coupled receptor activity; is a protein-hormone receptor activity
